Compound: Carboxyamidotriazole
Species: Homo sapiens
Database: DSigDB
Evidence: ChEMBL activity

Targets (2):
- CYP3A4 (cytochrome P450 family 3 subfamily A member 4): Potency 3162.3 nM; AC50 3162.28 nM
- HIF1A (hypoxia inducible factor 1 subunit alpha): Potency 3162.3 nM
